regulation of plasma membrane raft polarization
Macaca mulatta, Gene Ontology annotations

Any process that modulates the frequency, rate or extent of plasma membrane raft polarization.

Identifier: GO:1903906
Parent terms: is a regulation of cellular localization; is a regulation of plasma membrane organization
Regulates: regulates plasma membrane raft polarization
Aspect: biological process
Evidence codes: IEA electronic annotation

Genes annotated directly (1):
- GSN (gelsolin): involved in, IEA
